Organism: Homo sapiens
Source: DGIdb

Targets (4):
- PRKCD (protein kinase C delta): inhibitor; GuideToPharmacology
- ROCK2 (Rho associated coiled-coil containing protein kinase 2): inhibitor; GuideToPharmacology
- RPS6KA4 (ribosomal protein S6 kinase A4): inhibitor; GuideToPharmacology
- RPS6KA5 (ribosomal protein S6 kinase A5): inhibitor; GuideToPharmacology

Compound: COMPOUND 23 [PMID: 35816678]
